GOBP_REGULATION_OF_RENAL_SODIUM_EXCRETION
Mus musculus, MSigDB 2026.2.Mm, GO biological process

regulation of renal sodium excretion

Exact source: GO:0035813

Members (5):
Corin, Drd2, Edn1, Spx, Trpv1
